Gene set: PMC3644282-1471-2164-14-110-S3.xls-Contextual Gene Set Ref Can-HIPK2 HIPK2
Species: Homo sapiens
Database: Enrichr library Rummagene kinases
Study: PMC3644282
Set type: gene sets mined from supplementary tables of open-access papers
Resource: https://rummagene.com/

Genes (113):
- ACOT7 (acyl-CoA thioesterase 7)
- ANGPTL2 (angiopoietin like 2)
- ARHGAP18 (Rho GTPase activating protein 18)
- ASIC4 (acid sensing ion channel subunit family member 4)
- ATP2A1 (ATPase sarcoplasmic/endoplasmic reticulum Ca2+ transporting 1)
- ATP2C1 (ATPase secretory pathway Ca2+ transporting 1)
- ATP5F1A (ATP synthase F1 subunit alpha)
- BEND6 (BEN domain containing 6)
- BRCA1 (BRCA1 DNA repair associated)
- CA2 (carbonic anhydrase 2)
- CAMK2A (calcium/calmodulin dependent protein kinase II alpha)
- CASC3 (CASC3 exon junction complex subunit)
- CD163 (CD163 molecule)
- CD68 (CD68 molecule)
- CDIN1 (CDAN1 interacting nuclease 1)
- CLIC3 (CLIC family member 3)
- COA8 (cytochrome c oxidase assembly factor 8)
- CRCP (CGRP receptor component)
- CTDSPL (CTD small phosphatase like)
- CTSZ (cathepsin Z)
- DAGLA (diacylglycerol lipase alpha)
- DDX52 (DExD-box helicase 52)
- DLC1 (DLC1 Rho GTPase activating protein)
- DPP7 (dipeptidyl peptidase 7)
- DTWD1 (DTW motif tRNA-uridine aminocarboxypropyltransferase 1)
- DYRK1B (dual specificity tyrosine phosphorylation regulated kinase 1B)
- EIF2B2 (eukaryotic translation initiation factor 2B subunit beta)
- F13B (coagulation factor XIII B chain)
- FAM234A (family with sequence similarity 234 member A)
- FANCA (FA complementation group A)
- FOXD3 (forkhead box D3)
- FZD5 (frizzled class receptor 5)
- HNRNPL (heterogeneous nuclear ribonucleoprotein L)
- HNRNPU (heterogeneous nuclear ribonucleoprotein U)
- HOOK3 (hook microtubule tethering protein 3)
- HOXC8 (homeobox C8)
- HSCB (HscB mitochondrial iron-sulfur cluster cochaperone)
- HSD17B11 (hydroxysteroid 17-beta dehydrogenase 11)
- HTRA4 (HtrA serine peptidase 4)
- IL17B (interleukin 17B)
- KIN (Kin17 DNA and RNA binding protein)
- KIR2DL1 (killer cell immunoglobulin like receptor, two Ig domains and long cytoplasmic tail 1)
- KIR2DL2 (killer cell immunoglobulin like receptor, two Ig domains and long cytoplasmic tail 2)
- KIR2DL3 (killer cell immunoglobulin like receptor, two Ig domains and long cytoplasmic tail 3)
- KIR2DL4 (killer cell immunoglobulin like receptor, two Ig domains and long cytoplasmic tail 4)
- KIR2DL5A (killer cell immunoglobulin like receptor, two Ig domains and long cytoplasmic tail 5A)
- KIR2DL5B (killer cell immunoglobulin like receptor, two Ig domains and long cytoplasmic tail 5B)
- KIR2DP1 (killer cell immunoglobulin like receptor, two Ig domains pseudogene 1)
- KIR2DS1 (killer cell immunoglobulin like receptor, two Ig domains and short cytoplasmic tail 1)
- KIR2DS2 (killer cell immunoglobulin like receptor, two Ig domains and short cytoplasmic tail 2)
- KIR2DS3 (killer cell immunoglobulin like receptor, two Ig domains and short cytoplasmic tail 3)
- KIR2DS4 (killer cell immunoglobulin like receptor, two Ig domains and short cytoplasmic tail 4 (gene/pseudogene))
- KIR2DS5 (killer cell immunoglobulin like receptor, two Ig domains and short cytoplasmic tail 5)
- KIR3DL1 (killer cell immunoglobulin like receptor, three Ig domains and long cytoplasmic tail 1)
- KIR3DL2 (killer cell immunoglobulin like receptor, three Ig domains and long cytoplasmic tail 2)
- KIR3DL3 (killer cell immunoglobulin like receptor, three Ig domains and long cytoplasmic tail 3)
- KIR3DP1 (killer cell immunoglobulin like receptor, three Ig domains pseudogene 1)
- KIR3DS1 (killer cell immunoglobulin like receptor, three Ig domains and short cytoplasmic tail 1)
- KLHL13 (kelch like family member 13)
- LAG3 (lymphocyte activating 3)
- LIPE (lipase E, hormone sensitive type)
- LMNA (lamin A/C)
- LOXL2 (lysyl oxidase like 2)
- LUZP1 (leucine zipper protein 1)
- MAPKAPK2 (MAPK activated protein kinase 2)
- MAPKAPK3 (MAPK activated protein kinase 3)
- MNT (MAX network transcriptional repressor)
- MNX1 (motor neuron and pancreas homeobox 1)
- MOBP (myelin associated oligodendrocyte basic protein)
- MOCOS (molybdenum cofactor sulfurase)
- MPPED1 (metallophosphoesterase domain containing 1)
- MRPS24 (mitochondrial ribosomal protein S24)
- NF2 (NF2, moesin-ezrin-radixin like (MERLIN) tumor suppressor)
- NOD2 (nucleotide binding oligomerization domain containing 2)
- NRN1 (neuritin 1)
- NUDCD1 (NudC domain containing 1)
- NUP93 (nucleoporin 93)
- PCDHB6 (protocadherin beta 6)
- PCLO (piccolo presynaptic cytomatrix protein)
- PIAS4 (protein inhibitor of activated STAT 4)
- PLA2G4A (phospholipase A2 group IVA)
- PPP1R17 (protein phosphatase 1 regulatory subunit 17)
- PPP6R3 (protein phosphatase 6 regulatory subunit 3)
- PRF1 (perforin 1)
- PRSS21 (serine protease 21)
- RAB21 (RAB21, member RAS oncogene family)
- RASSF6 (Ras association domain family member 6)
- RHOH (ras homolog family member H)
- RPL31 (ribosomal protein L31)
- SGK1 (serum/glucocorticoid regulated kinase 1)
- SIGLEC10 (sialic acid binding Ig like lectin 10)
- SIGLEC11 (sialic acid binding Ig like lectin 11)
- SIGLEC16 (sialic acid binding Ig like lectin 16 (gene/pseudogene))
- SIT1 (signaling threshold regulating transmembrane adaptor 1)
- SLC10A1 (solute carrier family 10 member 1)
- SLC37A3 (solute carrier family 37 member 3)
- SLC6A2 (solute carrier family 6 member 2)
- SPATA7 (spermatogenesis associated 7)
- STON2 (stonin 2)
- TEKT2 (tektin 2)
- TIMM17A (translocase of inner mitochondrial membrane 17A)
- TMEM184B (transmembrane protein 184B)
- TNFRSF10A (TNF receptor superfamily member 10a)
- TNFRSF10B (TNF receptor superfamily member 10b)
- TNFRSF10C (TNF receptor superfamily member 10c)
- TNFRSF10D (TNF receptor superfamily member 10d)
- TNRC6A (trinucleotide repeat containing adaptor 6A)
- TPH2 (tryptophan hydroxylase 2)
- TSPYL2 (TSPY like 2)
- TXNDC17 (thioredoxin domain containing 17)
- ZFP1 (ZFP1 zinc finger protein)
- ZNF174 (zinc finger protein 174)
- ZNF711 (ZFX family zinc finger ZNF711)
